Pathway: dopamine signaling pathway
Species: Rattus norvegicus
Database: Rat Genome Database Pathway Ontology annotations
Description: Dopamine signaling plays important roles in processes such as motivation, learning and movement. It also plays several roles in the periphery as a modulator of renal, cardiovascular and endocrine systems. Dopamine signals to a family of at least 5 receptors that are classified into two subfamilies that couple to distinct G proteins to elicit diverse downstream events. Deregulation of the pathway has been implicated in several neuropsychiatric and neurological disorders.
Identifier: PW:0000394
Parent terms: is a neuron-to-neuron signaling pathway via the chemical synapse; is a catecholamine signaling pathway; is a chemical compound signaling pathway
Child terms with annotated genes: dopamine signaling pathway via D1 family of receptors (20); dopamine signaling pathway via D2 family of receptors (17)
Evidence codes: IDA direct assay; IMP mutant phenotype; ISO sequence orthology

Genes annotated directly (22):
- Cdk5 (cyclin-dependent kinase 5): ISO PMID:21927600
- Csnk1a1 (casein kinase 1, alpha 1): ISO PMID:21927600
- Drd1 (dopamine receptor D1): IDA PMID:17314300; ISO PMID:25671228
- Drd2 (dopamine receptor D2): IDA PMID:12121979; IDA PMID:17314300; IMP PMID:16490190; 1 more
- Drd3 (dopamine receptor D3): IMP PMID:16490190
- Drd4 (dopamine receptor D4): IDA PMID:17314300
- Drd5 (dopamine receptor D5): ISO PMID:25671228
- Ppp1ca (protein phosphatase 1 catalytic subunit alpha): ISO PMID:21927600
- Ppp1cb (protein phosphatase 1 catalytic subunit beta): ISO PMID:21927600
- Ppp1cc (protein phosphatase 1 catalytic subunit gamma): ISO PMID:21927600
- Ppp1r1b (protein phosphatase 1, regulatory (inhibitor) subunit 1B): ISO PMID:21303898; ISO PMID:21927600
- Ppp2ca (protein phosphatase 2 catalytic subunit alpha): ISO PMID:21927600
- Ppp2cb (protein phosphatase 2 catalytic subunit beta): ISO PMID:21927600
- Ppp2r3a (protein phosphatase 2, regulatory subunit B'', alpha): ISO PMID:21927600
- Ppp2r5d (protein phosphatase 2, regulatory subunit B', delta): ISO PMID:21927600
- Ppp3ca (protein phosphatase 3 catalytic subunit alpha): ISO PMID:21927600
- Ppp3cb (protein phosphatase 3 catalytic subunit beta): ISO PMID:21927600
- Ppp3cc (protein phosphatase 3 catalytic subunit gamma): ISO PMID:21927600
- Prkaca (protein kinase cAMP-activated catalytic subunit alpha): ISO PMID:21927600
- Prkacb (protein kinase cAMP-activated catalytic subunit beta): ISO PMID:21927600
- Ptpn5 (protein tyrosine phosphatase, non-receptor type 5): ISO PMID:21303898
- Src (SRC proto-oncogene, non-receptor tyrosine kinase): IDA PMID:16529858

Further genes annotated to more specific terms (19):
Adcy2, Adcy5, Arrb1, Arrb2, Gnai2, Gnal, Gnao1, Gnas, Gnb1, Gng12, Grk2, Grk3, Grk5, Grk6, Rgs2, Rgs4, Rgs7, Rgs7bp, Rgs9
